Organism: Xenopus tropicalis
Source: Gene Ontology annotations
Aspect: biological process
Evidence codes: IEA electronic annotation

Genes annotated directly: acts upstream of or within, IEA (5):
- ndst2 (N-deacetylase/N-sulfotransferase (heparan glucosaminyl) 2)
- ndst3 (N-deacetylase/N-sulfotransferase (heparan glucosaminyl) 3)
- ndst1 (N-deacetylase/N-sulfotransferase (heparan glucosaminyl) 1)
- ndst4 (N-deacetylase/N-sulfotransferase (heparan glucosaminyl) 4)
- glce (glucuronic acid epimerase)

GO term: heparin proteoglycan biosynthetic process
The chemical reactions and pathways resulting in the formation of heparin proteoglycans, which consist of a core protein linked to a heparin glycosaminoglycan. The heparin chain is composed of the repeating disaccharide unit beta-(1,4)-N-acetyl-D-glucosamine-alpha-(1,4)-hexuronic acid, the former being either sulfated or deacetylated on its amino group as well as sulfated on one of its hydroxyl groups, and the latter being a mixture of sulfated and nonsulfated D-glucuronic and L-iduronic acids. Heparin is similar to heparan sulfate but it contains more N-sulfate and O-sulfate groups. Heparin chains are covalently linked to serine/threonine residues (O-linked) of the core protein via a tetrasaccharide linker sequence (xylose-galactose-galactose-glucuronate).
Identifier: GO:0030210
Synonyms: heparin anabolism; heparin biosynthesis; heparin formation; heparin synthesis
Parent terms: is a heparin proteoglycan metabolic process; is a protein O-linked glycosylation via xylose
